Gene list: abnormal olfactory bulb tufted cell morphology
Species: Mus musculus (genes given as human orthologs)
Database: Harmonizome dataset MPO Gene-Phenotype Associations
Description: any structural anomaly of the principal glutaminergic neuron located in the outer third of the external plexiform layer of the olfactory bulb; a single short primary dendrite traverses the outer external plexiform layer and terminates within an olfactory glomerulus in a tuft of branches, where it receives the input from olfactory receptor neuron axon terminals; axons of the tufted cells transfer information to a number of areas in the brain, including the piriform cortex, entorhinal cortex, olfactory tubercle, and amygdala (Mammalian Phenotype Ontology, MP_0009955)
Link: http://www.informatics.jax.org/searches/Phat.cgi?id=MP:0009955
Set type: phenotype
Association: gene-phenotype associations from phenotyping studies of knockout mice
Measurement: association by various assays depending on phenotype

Genes (1):
TBR1
